# Persistent hyperplastic primary vitreous

Organism: Homo sapiens
Source: Enrichr library Jensen DISEASES
Set type: genes associated with a disease
Resource: http://diseases.jensenlab.org/

Genes (17):
- COPS2 (COP9 signalosome subunit 2)
- CADPS2 (calcium dependent secretion activator 2)
- FOXC1 (forkhead box C1)
- FZD4 (frizzled class receptor 4)
- TRIP10 (thyroid hormone receptor interactor 10)
- KIF2A (kinesin family member 2A)
- PITX2 (paired like homeodomain 2)
- PAX6 (paired box 6)
- LMLN (leishmanolysin like peptidase)
- NDP (norrin cystine knot growth factor NDP)
- JMJD1C (jumonji domain containing 1C)
- LRP5 (LDL receptor related protein 5)
- FNBP1 (formin binding protein 1)
- KDM3B (lysine demethylase 3B)
- TSPAN12 (tetraspanin 12)
- HDAC9 (histone deacetylase 9)
- FOXF2 (forkhead box F2)
